Organism: Homo sapiens
Source: Probes & Drugs

Targets (4):
- CCR4 (C-C motif chemokine receptor 4): antagonist; biochemical pActivity 7.83; cellular pActivity 7.4
- CCR5 (C-C motif chemokine receptor 5): antagonist; biochemical pActivity 5.2
- FFAR4 (free fatty acid receptor 4): cellular pActivity 5.39
- SLCO1B1 (solute carrier organic anion transporter family member 1B1): biochemical pActivity 6.4

Compound: GSK2239633A
